Organism: Homo sapiens
Source: miEAA, GO Annotations mature

microRNAs (3):
hsa-miR-195-5p hsa-miR-19a-3p hsa-miR-29b-3p

microRNA set: negative regulation of oxidative stress-induced cell death (GO:1903202)
